Gene list: MP:0008148 abnormal sternocostal joint morphology
Species: Mus musculus
Database: Enrichr library MGI Mammalian Phenotype 2017
Set type: genes associated with a phenotype

Genes (32):
- Fgfr1 (fibroblast growth factor receptor 1)
- Gsc (goosecoid homeobox)
- Scmh1 (Scm polycomb group homolog 1)
- Myf6 (myogenic factor 6)
- Lfng (LFNG O-fucosylpeptide 3-beta-N-acetylglucosaminyltransferase)
- Hoxb9 (homeobox B9)
- Tshz1 (teashirt zinc finger family member 1)
- Tcf15 (transcription factor 15)
- Traf4 (TNF receptor associated factor 4)
- Pcgf2 (polycomb group ring finger 2)
- Deaf1 (DEAF1, transcription factor)
- Lmo4 (LIM domain only 4)
- Cpap (centrosome assembly and centriole elongation protein)
- Nabp2 (nucleic acid binding protein 2)
- Smarcad1 (SNF2 related chromatin remodeling ATPase with DExD box 1)
- Eya1 (EYA transcriptional coactivator and phosphatase 1)
- Pds5a (PDS5 cohesin associated factor A)
- Mdfi (MyoD family inhibitor)
- Foxc1 (forkhead box C1)
- Intu (inturned planar cell polarity protein)
- Vangl2 (VANGL planar cell polarity 2)
- Six1 (sine oculis-related homeobox 1)
- Hoxb8 (homeobox B8)
- Bmp7 (bone morphogenetic protein 7)
- Hoxc9 (homeobox C9)
- Gdf11 (growth differentiation factor 11)
- Hoxc8 (homeobox C8)
- Bmpr2 (bone morphogenetic protein receptor type 2)
- Tapt1 (transmembrane anterior posterior transformation 1)
- Gnai3 (G protein subunit alpha i3)
- Hoxc4 (homeobox C4)
- Fst (follistatin)
